Organism: Homo sapiens
Source: ChEA3 tissue library, other lower GI
Content: genes co-expressed with the factor in samples of this tissue

Co-expressed genes (300):
SLC18A3, SOX10, HRH3, ACTL6B, CPLX2, HMX2, CHAT, PLEKHA6, CELF3, PHOX2A, FGFR3, ARHGEF10L, CDX2, KIF1A, SLC39A5, NGB, CDHR5, FGFR4, LRP5, SHISA7, P2RX1, IL22RA1, ATP1A3, ABR, PRPH,
LL0XNC01-16G2.1, GATA6, ATOH1, ST14, ACSS1, PTPRF, MMP15, SCGN, HNF4A, ELAVL3, SYNPO, MAMDC4, SLC22A23, AKAP1, XPNPEP2, ADGRB1, PLXNA2, AMN, CMIP, REG4, PTK2B, MTMR11, USH1C, MYH14, PIK3C2B,
GFRA3, NYAP1, ERBB3, MAPK13, RLBP1, FMO1, FCGRT, BAHCC1, HNF1A, ERBB2, HEPACAM2, NKX2-3, PRODH, IGSF9B, NOL4L, RTN1, EEF1A2, TMEM164, WNK2, ALDH18A1, PLEKHG6, SEMA4G, URAD, PLAGL2, LRTM2,
LMTK1, CGN, SLC9A3, NCAM1, LGALS2, TLX2, CAMK2N1, MYO7B, NGFR, ANPEP, INAVA, SLC45A3, MYO18A, C2orf72, SLCO2B1, ITM2C, PITX2, CLDN2, CEBPA, DUSP26, CNNM4, PPIAP22, ARID3A, NEURL1, TNFRSF14,
RET, ISX, NHERF1, DNASE1, MUC2, B3GNT3, GNA11, SIPA1L3, ANO9, LRATD1, IGSF3, SLC6A7, TSPAN18, NHSL1, RFLNA, MYRF, CHST13, ARHGAP27, AC009014.3, MUC17, NDRG1, LCN10, SFXN3, TUBB2B, RXRA,
VIL1, PRXL2B, AC007325.2, GPA33, NHSL3, UNC5CL, LGALS4, FOXA1, SLC27A2, CHD5, TMEM179, MINK1, RPL31P28, CRACD, CDC42EP5, SEMA6A, CACNG5, EFNA2, PHOX2B, PADI2, DOK4, NCAN, FOXA3, KCNQ2, HEPH,
MCF2L, TFF3, ACVR1B, FOXP4, TMEM45B, FBRSL1, CAMSAP3, NSG2, REPIN1, EPHX2, PKLR, GRK2, MYORG, ZFP36L2, CACNA2D2, MYO1D, MEP1A, FRZB, GRIK3, CHGA, EFHD2, MISP, MLXIPL, PLCB3, PLP1,
NECAB2, TSPAN3, TMEM176A, AMDHD2, VSTM2B, PAX4, SLC7A7, DHRS11, SRC, TJP2, CYP27A1, THRA, ATP9A, MICAL3, AC255361.1, NRARP, EHBP1L1, ESPN, MNX1, CERK, RIMS3, BRPF3, PRAG1, TMT1B, RNF224,
CPNE9, RP3-407E4.3, GOLIM4, SOX9, SERPINA1, SYT13, MUC13, ANO7, MYO7A, DDC, RP11-514P8.7, CORO2A, TRIM14, KBTBD11, KLF4, SNRPEP2, CHP2, EEF1A1P5, CYP2S1, GRIK4, RAP1GAP, SOWAHA, AQP1, ARHGEF18, MAF,
NEO1, INSM1, CHRM4, RP4-641G12.4, GATA1, MOGAT2, EPPK1, PARP1P1, PRDM16, VILL, DUSP16, GRAMD4, RBBP4P5, PHRF1, DGKZ, RP3-422G23.4, CRYBA2, CEP170B, ITPR3, HNRNPUL2-BSCL2, NEURL1B, KCNQ4, AGT, NACA3P, SLC12A7,
CDK18, IL11RA, GSTM3P1, CAMK2G, DOT1L, NEUROG3, GPD1, OGDH, IGSF9, SEMA3B, TTR, ADAMTS14, LASP1, TMEM176B, NECTIN1, CALM3, CYP2W1, DGAT1, ATP1B3, DPYSL3, CELP, SPNS2, MGAT4B, STMN4, H1-10,
REEP6, EXOC3, ECRG4, GATA5, ST6GAL1, TAGLN3, MYT1, MICALL2, TMPRSS2, DPEP1, CPXM2, GSTA1, ZNF219, DAB2IP, CRYGEP, VIPR1, CARD10, EVPL, FURIN, KLC4, SPEG, PLEKHA7, ACKR3, COL27A1, NLRP6

Transcription factor: HMX3 (H6 family homeobox 3)
